Structure: imaginal tracheoblast
Species: Drosophila melanogaster
Database: Alliance of Genome Resources curated wild-type expression
Description: Precursor cell of the adult tracheal branches, found in the embryo or larva. Imaginal tracheoblasts originate from the spiracular branches in tracheal metamere 2 to 9, near the junctions with the transverse connectives and from several scattered positions in tracheal metameres 1 and 2.
Identifier: FBbt:00005042
Synonyms: tracheal histoblast
Parent terms: is a imaginal tracheal precursor
Child terms with annotated genes: air sac imaginal tracheoblast (1)

Genes expressed here (2):
- ct (cut): (embryonic stage, protein expression) PMID:1676691
- heca (headcase): (third instar larval stage, in situ reporter) PMID:8575315; (embryonic stage, RNA in situ) PMID:8575315; 2 more

Further genes annotated to more specific terms (1):
Mmp2
